# Carcinoma gastric

Organism: Homo sapiens
Source: miEAA, MNDR precursor

microRNAs (10):
hsa-mir-363, hsa-mir-378a, hsa-mir-494, hsa-mir-21, hsa-mir-185, hsa-mir-17, hsa-mir-638, hsa-mir-106b, hsa-mir-18a, hsa-mir-20a
